Organism: Mus musculus
Source: Gene Ontology annotations
Aspect: cellular component
Evidence codes: IEA electronic annotation; ISO sequence orthology

Genes annotated directly (2):
- Lhb (luteinizing hormone beta): part of, ISO
- Cga (glycoprotein hormones, alpha subunit): part of, IEA; ISO

Further genes annotated to more specific terms (1):
- Fshb (follicle stimulating hormone beta)

GO term: pituitary gonadotropin complex
A protein complex that is a protein hormone secreted by gonadotrope cells of the anterior pituitary of vertebrates. capable of regulating normal growth, sexual development, and reproductive function.
Identifier: GO:0061696
Parent terms: is a extracellular protein-containing complex
Child terms with annotated genes: follicle-stimulating hormone complex (2)
